nucleic acid catabolic process
Homo sapiens, Harmonizome dataset GO Biological Process Annotations 2025

Link: http://amigo.geneontology.org/amigo/term/GO:0141188
Set type: biological process
Association: gene-biological process associations from curated gene annotations
Measurement: association by literature curation

Genes (41):
APEX1, DFFB, DIS3, DIS3L, DNASE1, DNASE1L1, DNASE1L2, EXOSC1, EXOSC10, EXOSC2, EXOSC3, EXOSC4, EXOSC5, EXOSC6, EXOSC7, EXOSC8, EXOSC9, FBH1, HNRNPD, ISG20, MTREX, MUS81, NCBP1, PABPC4, PNPT1,
PPP1R8, REXO4, RNASE2, RNASE3, RNASE6, RNASEH1, RNASEH2A, RNASEH2B, RNASEH2C, RNASET2, SETMAR, SIDT2, SUPV3L1, TREX1, TREX2, XRN2
